USP47 (Homo sapiens): relations recorded in MSigDB transcription factor motif sets

USP47 has its expression controlled by GATA1; MEF2A; PBX1; TBP.